Organism: Homo sapiens
Source: Harmonizome dataset HPO Gene-Disease Associations
Set type: phenotype
Association: gene-phenotype associations by mapping disease genes to disease phenotypes
Measurement: association by data aggregation

Genes (8):
BPGM, ARSA, HK1, GPI, ALDOA, PKLR, ABCB4, TPI1

Gene set: cholecystitis
A cholangitis that is an inflammation of the gallbladder. (Human Disease Ontology, DOID_1949)
Link: http://compbio.charite.de/hpoweb/showterm?id=HP:0001082
